Organism: Caenorhabditis elegans
Source: WormBase anatomy annotations

Genes expressed here (6):
- egl-18 (Putative transcription factor egl-18): WBPaper00004833
- ref-1 (Regulator of fusion ref-1): WBPaper00040986; WBPaper00027000
- elt-6 (Transcription factor elt-6): WBPaper00004833
- hcp-3 (Histone H3-like centromeric protein hcp-3): uncertain, WBPaper00005281
- pes-1 (Forkhead box protein pes-1): WBPaper00040986; WBPaper00001926
- nhr-2 (Nuclear hormone receptor family member nhr-2): WBPaper00040986 | uncertain, WBPaper00002779

Genes expressed here: WBPaper00040986 (16):
- pha-4 (Defective pharyngeal development protein 4)
- sdz-28 (BTB domain-containing protein)
- hnd-1 (Hand transcription factor 1)
- hmg-11 (HMG)
- tbx-38 (T-box protein 38)
- sea-1 (T-box transcription factor 18)
- tbx-37 (T-box protein 37)
- B0310.2 (C2H2-type domain-containing protein;Putative zinc finger protein B0310.2)
- aptf-4 (Transcription factor aptf-4)
- his-72 (Histone H3.3 type 2)
- F38C2.7 (C3H1-type domain-containing protein)
- lsy-27 (Zinc finger protein lsy-27)
- skr-8 (Skp1-related protein)
- hlh-26 (Helix-loop-helix protein 26)
- sdc-2 (Sex determination and dosage compensation protein sdc-2)
- tbx-11 (Putative T-box protein 11)

Structure: ABaraaa
embryonic cell
Identifier: WBbt:0006691
Parent terms: is a embryonic cell
